GO term: ATP metabolic process
Species: Macaca mulatta
Database: Gene Ontology annotations
Description: The chemical reactions and pathways involving ATP, adenosine triphosphate, a universally important coenzyme and enzyme regulator.
Identifier: GO:0046034
Synonyms: ATP metabolism
Parent terms: is a nucleoside triphosphate metabolic process; is a purine ribonucleotide metabolic process; is a purine ribonucleoside triphosphate metabolic process
Child terms with annotated genes: glycolytic process (37); ATP biosynthetic process (33); ATP generation from poly-ADP-D-ribose (4)
Aspect: biological process
Evidence codes: IBA biological aspect of ancestor; IEA electronic annotation

Genes annotated directly (1):
- ENPP1 (ectonucleotide pyrophosphatase/phosphodiesterase 1): involved in, IBA; IEA

Genes annotated directly: involved in, IEA (23):
ATP5F1A, ATP6V1B1, ATP5F1B, AK1, ABCC6, NT5E, MYH3, AMPD3, HSPA8, AK2, ENPP3, AK4, ATP6V1B2, VCP, AMPD2, AK5, F7E5P0, ATP6V1A, CTNS, OLA1, A0A5F8AJS7, MYH6, ATP1B1

Further genes annotated to more specific terms (70):
- HK2 (hexokinase 2)
- ADPGK (ADP dependent glucokinase)
- ENO3 (enolase 3)
- SLC25A13 (solute carrier family 25 member 13)
- ALDOC (aldolase, fructose-bisphosphate C)
- NMNAT1 (nicotinamide nucleotide adenylyltransferase 1)
- LOC707476 (ATP synthase, H+ transporting, mitochondrial Fo complex, subunit C1 (subunit 9)-like)
- PKLR (pyruvate kinase L/R)
- PFKM (phosphofructokinase, muscle)
- MIMS2 (mitochondrial inner membrane scaffold 2)
- GAPDH (glyceraldehyde-3-phosphate dehydrogenase)
- PGAM1 (phosphoglycerate mutase 1)
- LOC704249 (phosphoglycerate kinase 1 pseudogene)
- ATP8 (ATP synthase F0 subunit 8)
- ATP5MC2 (ATP synthase membrane subunit c locus 2)
- A0A5F7ZTZ8
- pgi
- LOC706691 (ATP synthase, H+ transporting, mitochondrial Fo complex, subunit C3 (subunit 9)-like)
- PARG (poly(ADP-ribose) glycohydrolase)
- PGAM2 (phosphoglycerate mutase 2)
- PFKFB2 (6-phosphofructo-2-kinase/fructose-2,6-biphosphatase 2)
- F7ALL9
- COX11 (cytochrome c oxidase copper chaperone COX11)
- A0A1D5QMD2
- HK3 (hexokinase 3)
- ATP5ME (ATP synthase membrane subunit e)
- GAPDHS (glyceraldehyde-3-phosphate dehydrogenase, spermatogenic)
- PGK2 (phosphoglycerate kinase 2)
- LOC710798 (pyruvate kinase PKM)
- GPI (glucose-6-phosphate isomerase)
- PARP1 (poly(ADP-ribose) polymerase 1)
- F7GMK9
- ALDOB (aldolase, fructose-bisphosphate B)
- ATP6 (ATP synthase F0 subunit 6)
- ATP5MC3 (ATP synthase membrane subunit c locus 3)
- ATP5MG (ATP synthase membrane subunit g)
- ATP5PF (ATP synthase peripheral stalk subunit F6)
- PKM (pyruvate kinase M1/2)
- ENO4 (enolase 4)
- GCK (glucokinase)
- ENO1 (enolase 1)
- TGFB1 (transforming growth factor beta 1)
- LOC699117 (ATP synthase subunit d, mitochondrial-like)
- LOC694593 (enolase 1-like)
- ATP5F1C (ATP synthase F1 subunit gamma)
- A0A5F7ZJD3
- A0A1D5R147
- ATP5F1D (ATP synthase F1 subunit delta)
- HKDC1 (hexokinase domain containing 1)
- PFKP (phosphofructokinase, platelet)
- ATP5F1E (ATP synthase F1 subunit epsilon)
- PARP6 (poly(ADP-ribose) polymerase family member 6)
- LOC696959 (phosphoglycerate mutase 1)
- ENO2 (enolase 2)
- ATP5PD (ATP synthase peripheral stalk subunit d)
- NUDT5 (nudix hydrolase 5)
- ATP5PB (ATP synthase peripheral stalk-membrane subunit b)
- BPGM (bisphosphoglycerate mutase)
- STOML2 (stomatin like 2)
- LOC714548 (phosphoglycerate mutase 1-like)
- F6ZYK2
- DONSON (DNA replication fork stabilization factor DONSON)
- TPI1 (triosephosphate isomerase 1)
- NUDT2 (nudix hydrolase 2)
- PFKL (phosphofructokinase, liver type)
- ALDOA (aldolase, fructose-bisphosphate A)
- PGK1 (phosphoglycerate kinase 1)
- UCP2 (uncoupling protein 2)
- ATP5MC1 (ATP synthase membrane subunit c locus 1)
- HK1 (hexokinase 1)
